Organism: Canis lupus familiaris
Source: Gene Ontology annotations
Aspect: molecular function
Evidence codes: IEA electronic annotation

Genes annotated directly: enables, IEA (6):
CHDH, DCXR, G6PD, H6PD, HSD17B12, L2HGDH

Further genes annotated to more specific terms (125):
A0A8I3MR17 A0A8I3N021 A0A8I3N502 A0A8I3NG07 A0A8I3NLM8 A0A8I3NTQ0 A0A8I3NU98 A0A8I3P7U6 A0A8I3PHB7 A0A8I3PM89 A0A8I3PNC6 A0A8I3PQX3 A0A8I3PX09 A0A8I3PX46 A0A8I3Q8U0 A0A8I3RTH1 A0A8I3RVG4 A0A8I3RZB1 A0A8I3S1C9 A0A8I3S3J3 A0A8I3S5A9 A0A8I3S5T9 ADH4 ADH5 ADHFE1
AKR1B1 AKR1C3 AKR1E2 AKR7L BDH1 BDH2 CBR2 CBR3 CBR4 CRYL1 CTBP1 CTBP2 D2HGDH DHDH DHRS1 DHRS11 DHRS2 DHRS3 DHRS4 DHRS7B DHRS7C DHRS9 EHHADH FASN GFUS
GPD1 GPD1L GPD2 GRHPR GULO HADH HADHA HAO1 HAO2 HIBADH HMGCR HPGD HSD11B1 HSD11B1L HSD11B2 HSD17B1 HSD17B10 HSD17B11 HSD17B2 HSD17B4 HSD17B6 HSD17B7 HSD17B8 HSD3B2 HSD3B7
IDH1 IDH2 IDH3A IDH3B IDH3G IMPDH1 IMPDH2 KCNAB3 KDSR LDHAL6B LDHB LDHC LDHD LOC100684709 LOC100856515 LOC100856533 LOC119863969 LOC119863976 LOC119874618 LOC490617 LOC490690 LOC609911 LOC610164 MDH1 MDH1B
MDH2 ME1 ME2 ME3 MIOX NSDHL PGD PRXL2B RDH10 RDH11 RDH12 RDH13 RDH14 RDH5 RDH8 SDR16C5 SDR42E1 SDR42E2 SDR9C7 SORD SPR SRD5A2 TDH UEVLD UGDH

GO term: oxidoreductase activity, acting on CH-OH group of donors
Catalysis of an oxidation-reduction (redox) reaction in which a CH-OH group act as a hydrogen or electron donor and reduces a hydrogen or electron acceptor.
Identifier: GO:0016614
Parent terms: is a oxidoreductase activity
Child terms with annotated genes: glucose dehydrogenase activity (2); lactate dehydrogenase activity (21); choline dehydrogenase activity (1); malate dehydrogenase activity (9); oxidoreductase activity, acting on the CH-OH group of donors, NAD or NADP as acceptor (124); oxidoreductase activity, acting on the CH-OH group of donors, cytochrome as acceptor (1); oxidoreductase activity, acting on the CH-OH group of donors, oxygen as acceptor (3); oxidoreductase activity, acting on the CH-OH group of donors, quinone or similar compound as acceptor (1); hexitol dehydrogenase activity (1); (2R)-oxo-acid reductase activity (1); (S)-2-hydroxyglutarate dehydrogenase activity (1); hydroxyacid-oxoacid transhydrogenase activity (1); (R)-2-hydroxyglutarate dehydrogenase activity (1)
